Enlarged Lymph Nodes (MP:0000702)
Mus musculus, Enrichr library KOMP2 Mouse Phenotypes 2022

Set type: genes associated with a phenotype
Resource: https://www.mousephenotype.org/

Genes (286):
Aass, Abcb9, Abce1, Abhd17c, Ablim3, Acoxl, Acvr1b, Adamtsl3, Adck1, Adnp2, Afdn, Akap13, Alg6, Alkbh1, Aloxe3, Ampd1, Angpt2, Angptl3, Ano2, Ano6, Ap4e1, Ap5m1, Arfip1, Arhgap10, Arhgef26,
Arhgef6, Armcx1, Arrdc4, Art1, Aspscr1, Atl3, Atp1a1, Atp2c2, B4galt5, Brap, Btbd2, Btc, Btf3, C1qtnf1, Cadps2, Cand1, Carmil3, Ccdc88b, Ccnb1ip1, Cdca7l, Cecr2, Cep85l, Chchd7, Chst2, Chsy1,
Chuk, Clasp1, Clcnkb, Clptm1, Cndp2, Cntn5, Col26a1, Col6a3, Col9a3, Cox19, Cpq, Cpvl, Cpxm1, Crlf2, Csmd3, Cxcl1, Ddost, Ddx46, Dip2c, Dipk2b, Disp3, Dsp, Duox2, Dusp16, Dync1li1,
Ebf1, Edc3, Eif2d, Epha2, Eppin, Erlec1, Erlin1, Esrp2, Eya2, Fabp2, Fam221a, Fbxo25, Fbxw10, Fgf20, Fgf3, Fkbp11, Fsd2, Fubp1, Gapvd1, Ggh, Gls2, Glyr1, Gmppa, Gnptab, Golph3,
Golt1b, Gp2, Gpc1, Gpcpd1, Gpr155, Gsdmc, Gsg1l, Gtpbp2, Guca2a, Hgsnat, Hk3, Hmbox1, Hook1, Hook2, Hsf2bp, Ifi44, Iglon5, Il2ra, Inmt, Ipo7, Irf3, Irf4, Jak3, Jun, Kat8,
Katnal1, Katnal2, Kcnmb4, Krt27, Krt28, Lbr, Lmod3, Lpin2, Lrrc30, Lrrc56, Lrrtm2, Lsm8, Luc7l, Man2b2, Mboat2, Mcl1, Metrn, Mfap4, Mfsd1, Mink1, Mllt10, Mmachc, Mmp2, Morc4, Mrpl12,
Ms4a12, Msto1, Mtap, Mtmr11, Naa10, Naa25, Naa38, Ncf1, Nek2, Nhlh1, Nhsl2, Nmnat2, Nnat, Nod2, Nol3, Nos3, Nox4, Npas2, Nup155, Osbp, Padi4, Paip1, Pak5, Pan3, Paxx,
Pcdha2, Pcdhb13, Pck2, Pdcd6ip, Pdia6, Pdk2, Pdlim7, Pebp1, Pepd, Pgbd1, Phactr1, Phf20l1, Phrf1, Pik3c2a, Plcb1, Plekha5, Pmm2, Polr1b, Polr3a, Polrmt, Ppfibp2, Ppl, Ppp2r2d, Ppp2r5a, Ppp2r5c,
Ppp4r3b, Proser2, Pstpip2, Ptgis, Ptp4a2, Pvrig, Rab11fip2, Rac1, Rbm22, Reln, Rgl1, Rhag, Rlim, Rnase11, Rnase12, Rnf135, Rnf208, Rnf223, Rnpepl1, Rpl12, Rsad1, Satb2, Scarb2, Sec24b, Serac1,
Serpinb10, Serpine1, Sfmbt2, Shld1, Skida1, Slc17a8, Slc29a3, Slc2a5, Slc52a2, Slc6a6, Slc9b1, Slitrk5, Smim23, Sox14, Sox21, Spata31f3, Spop, Spred1, Spred2, Spred3, Stag1, Stat1, Stim1, Stoml1, Sufu,
Sugp1, Sun5, Tceal3, Me1, Tdp1, Tedc1, Thoc6, Tle4, Tm9sf2, Tmem116, Tmem209, Tmem237, Tmem74, Tnk2, Tomm6, Traf7, Trak2, Trim33, Trim58, Ube4a, Ubtf, Ulk3, Unc80, Vps13b, Wdfy3,
Wdr62, Ywhaz, Yy2, Zbtb42, Zc3h12b, Zc3h12c, Zcwpw1, Zfand6, Zfp91, Zkscan7, Znhit6
